Organism: Saccharomyces cerevisiae S288C
Source: Saccharomyces Genome Database phenotype annotations

Genes whose perturbation gives this phenotype (1):
- SOD2 (superoxide dismutase SOD2): null, classical genetics, amplified mtROS-induced CLS extension indicative of altered adaptive hormesis PMID:23747251

Phenotype: chronological lifespan: increased (menadione)
Parent terms: is a chronological lifespan: increased
